Organism: Homo sapiens
Source: RegNetwork

Targets (543):
AATF, ABI3BP, ACP2, ACVR1B, ADAM12, ADAM21P1, ADAMTS6, ADGRF3, ADGRF5, ADM, AFF1, AKAP9, AKT1, AKT2, ALDOB, AMER1, ANKRD34C, ANKRD63, ANO1, AP3B2, APCDD1L-DT, AQP2, ARFGEF1, ARHGAP35, ARHGAP5,
ARHGEF9, ARID5A, ARIH1, ARL6, ARMCX3, ARRDC2, ASCL4, ATF7, ATP5MC2, AVL9, BAZ2B, BBS4, BCL6, BCO2, BIK, BIRC3, BMI1, BSCL2, BTBD19, BTF3L4, BTG1, C19orf48P, C1QTNF9, C5orf58, CABLES1,
CACNA1D, CACNA1E, CAMTA1, CAPN11, CCDC112, CCDC28A-AS1, CCDC92, CCDC97, CCS, CD2AP, CDAN1, CDH12, CDH16, CDK5R1, CELF2, CEP120, CEP95, CHCHD7, CHN1, CHRM2, CHRM4, CIRSR, CLASP2, CLIP3, CLK3,
CLVS2, COL13A1, COL5A2, COLEC12, COPRS, COPS7B, CPA2, CPEB1, CRCT1, CREB1, CREBBP, CRIM1, CRKL, CTNNB1, CTXN3, CUEDC1, CXXC4, DACH1, DACH2, DCAF8, DCTN5, DDB1, DDX55, DENND10P1, DGKZ,
DHX40, DIAPH3, DIP2C-AS1, DISC2, DISP3, DLEU2, DLG1, DNAAF6, DNAH8, DNAJC17, DOCK11, DOCK9, DOP1A, DRGX, DUSP3, DYNLRB2, EFNA1, EHF, EI24, EIF4E3, EIF4EBP2, ELP2, EML1, ENPP2, ERBIN,
ERG, ESAM, ESR1, ESRRG, EXOSC9, EZH1, FAM131B, FAM3B, FAM53C, FBXW2, FKBP7, FMO6P, FNIP1, FOXG1, FOXP1, FOXP2, FRMD8, FRMPD4, GAB2, GABRA1, GATA3, GATA3-AS1, GCAT, GCNT1, GEMIN4,
GFI1B, GFOD2, GLRA1, GMNC, GPC4, GPR137C, GPR18, GPR52, GPRC5C, GSDMB, GSDMD, H2BC5, HBP1, HECA, HEPACAM2, HEXIM1, HHIP-AS1, HIF1A, HIVEP2, HOXA10, HOXA6, HOXA9, HOXB-AS3, HOXB3, HOXB4,
HOXD8, ID2, IFT122, IFT43, IGF1R, IGF2BP3, IGIP, IGSF6, IKZF2, IL22RA1, INSR, IRF2BPL, IRF4, IRS4, IRX4, ITGB7, ITPKB, ITPRIPL1, JADE2, JAG1, JUN-DT, JUNB, KANSL1-AS1, KC6, KCNA2,
KCNIP2, KCNK10, KCTD13, KDM8, KHDRBS2, KHNYN, KIAA0040, KIAA0319, KIAA0408, KIF20A, KIFC2, KIZ, KLF12, KLHL11, KLHL38, KRT15, KRT86, KRTAP1-5, KY, LCP2, LEF1-AS1, LGI1, LHPP, LHX9, LINC00343,
LINC00629, LINC00674, LINC01102, LINC01551, LINC01619, LINC02275, LINC02579, LINGO1-AS1, LMNA, LOC100128164, LOC100130899, LOC100132215, LOC100287010, LOC100287042, LOC100505716, LOC100507346, LOC285074, LOC338963, LOX, LRRC52, LRRTM4, LSR, LTBP1, LYZ, LZTFL1,
MACROH2A2, MAFF, MAGI1, MAGI2-AS3, MAML1, MAML3, MARCHF8, MAST4, MBD5, MBNL1, MECOM, MFSD11, MGC2889, MINDY1, MINPP1, MIR10A, MIR1243, MIR1305, MIR137, MIR1468, MIR17, MIR17HG, MIR18A, MIR19A, MIR19B1,
MIR20A, MIR2682, MIR30C1, MIR3125, MIR3136, MIR3158-2, MIR3160-1, MIR3175, MIR32, MIR3591, MIR4268, MIR4297, MIR4302, MIR4450, MIR4678, MIR4708, MIR548AO, MIR5580, MIR5584, MIR760, MIR9-2HG, MIR92A1, MIR99AHG, MKLN1, MLH3,
MME, MPP4, MRAS, MRPL23-AS1, MRPL53, MRPS33, MRRF, MSC, MSMP, MTRR, MXI1, MXRA8, MYOZ2, NAT1, NATD1, NCOA2, NDST4, NDUFB2, NEBL, NEDD4L, NFATC1, NFE2, NFE2L2, NHSL1, NKX2-1,
NLGN2, NOG, NOL4, NOS1AP, NTF3, NUDT18, ONECUT2, OR10J5, OR4C12, OR4D11, OR52B4, OR5M1, OR5M11, OSR2, P2RY12, PAIP2B, PAM, PAN3, PAX6-AS1, PCDH10, PCDH11X, PCDH11Y, PCDHB18P, PCDHB9, PCDHGB2,
PDZD7, PEA15, PFDN6, PHF12, PHLDA1, PHLPP1, PHLPP2, PHTF2, PIGC, PIK3CA, PIK3IP1, PIP4P1, PITPNC1, PLAAT1, PLAU, PLCB2, PODXL2, POLE3, POLR2L, PP12613, PPP2R2A, PRDM2, PROX1, PSMD11, PSTPIP1,
PTCH1, PTCHD4, PXN-AS1, QSER1, RAB6A, RABGAP1L, RALYL, RASAL2, RBP2, RETREG2, REXO1, RFX3, RGS5, RHOT1, RICTOR, RIN2, RIPOR1, RMND5A, RNASE1, RNF39, RORC, RPA2, RPP25L, RPS15A, RPS2P32,
RPS4X, RRBP1, RUNX2, SATB2, SATB2-AS1, SCAI, SCML1, SCRN2, SEMA3B, SEMA3E, SEMA4C, SESN1, SFR1, SH3BGRL, SH3D19, SHANK2-AS1, SIAH1, SKAP1, SLC25A13, SLC26A10P, SLC37A3, SLC38A3, SLC39A10, SLC43A1, SLC4A1,
SLC4A8, SLITRK2, SMAD3, SMAD4, SMAD7, SMC3, SMCO4, SMURF2, SNORA23, SNORA51, SNORD110, SNORD38A, SNORD38B, SNORD56, SNORD57, SNORD86, SNORD88A, SNORD88B, SNORD88C, SOD2, SOD3, SORT1, SOX21, SOX3, SPAG16,
SPRR4, SQSTM1, SRPX, STOM, STX16, STX16-NPEPL1, SUGT1, SUGT1P3, SUPT4H1, SYNJ1, SYVN1, SZT2, TAF2, TAF8, TAS2R38, TASOR, TBC1D17, TBC1D8, TBCC, TBX15, TBX4, TCF15, TCF24, TCF4, TCHH,
TEF, TFAP2A, TFAP2A-AS1, TFAP4, TFDP2, TGIF2, TGIF2-RAB5IF, THRA, TIAM1, TLL1, TMEM100, TMEM140, TMEM200C, TMEM278, TMEM35A, TMEM50A, TMF1, TNFSF10, TNIP1, TNK2, TNRC18, TOP3A, TOR1AIP2, TPTE2P5, TRAF3IP2,
TRHDE-AS1, TRIM23, TSPAN8, TXNIP, TYRO3, TYW2, U2AF1L4, UBALD1, UBXN10, UCKL1-AS1, UNC5A, USP25, USPL1, UTP25, VAC14-AS1, VAMP4, VAMP5, VASN, VCAN, VCPKMT, VEZT, VGLL3, VPS39, WBP2NL, WDR81,
WNT2B, WTAPP1, XPO1, YAP1, YPEL5, YWHAZ, ZBTB20, ZBTB22, ZC3H12B, ZDHHC17, ZFHX3, ZFPM2, ZIC4, ZMIZ1-AS1, ZNF277, ZNF366, ZNF469, ZNF487

Regulator: FOXO4 (forkhead box O4)
